PC(20:4(8Z,11Z,14Z,17Z)/18:3(9Z,12Z,15Z))
Homo sapiens, Harmonizome dataset HMDB Metabolites of Enzymes

Link: http://www.hmdb.ca/metabolites/HMDB08469
Set type: metabolite
Association: protein-metabolite associations by manual literature curation
Measurement: association by literature curation

Genes (77):
- LRAT (lecithin retinol acyltransferase)
- LYPLA2 (lysophospholipase 2)
- PLA2G2A (phospholipase A2 group IIA)
- PLA2G3 (phospholipase A2 group III)
- LPCAT2 (lysophosphatidylcholine acyltransferase 2)
- PITPNA (phosphatidylinositol transfer protein alpha)
- PLA2G12A (phospholipase A2 group XIIA)
- PLCD3 (phospholipase C delta 3)
- LCAT (lecithin-cholesterol acyltransferase)
- PLSCR3 (phospholipid scramblase 3)
- CEPT1 (choline/ethanolamine phosphotransferase 1)
- ATP8B2 (ATPase phospholipid transporting 8B2)
- PLSCR5 (phospholipid scramblase family member 5)
- PLA2G1B (phospholipase A2 group IB)
- PTDSS1 (phosphatidylserine synthase 1)
- PEBP1 (phosphatidylethanolamine binding protein 1)
- PCYT1A (phosphate cytidylyltransferase 1A, choline)
- PLD1 (phospholipase D1)
- APOA5 (apolipoprotein A5)
- PLA2G4F (phospholipase A2 group IVF)
- PLA2G4C (phospholipase A2 group IVC)
- ATP10A (ATPase phospholipid transporting 10A (putative))
- PLA2G2C (phospholipase A2 group IIC)
- PITPNM1 (phosphatidylinositol transfer protein membrane associated 1)
- PLD6 (phospholipase D family member 6)
- MOGAT2 (monoacylglycerol O-acyltransferase 2)
- PLSCR2 (phospholipid scramblase 2)
- PCTP (phosphatidylcholine transfer protein)
- PLD3 (phospholipase D family member 3)
- ATP8B4 (ATPase phospholipid transporting 8B4 (putative))
- CLC (Charcot-Leyden crystal galectin)
- CHPT1 (choline phosphotransferase 1)
- ARFGAP1 (ARF GTPase activating protein 1)
- PLB1 (phospholipase B1)
- PCYT1B (phosphate cytidylyltransferase 1B, choline)
- LPCAT1 (lysophosphatidylcholine acyltransferase 1)
- PITPNM3 (PITPNM family member 3)
- PLA2G10 (phospholipase A2 group X)
- PEBP4 (phosphatidylethanolamine binding protein 4)
- CHKA (choline kinase alpha)
- PITPNB (phosphatidylinositol transfer protein beta)
- ATP8B3 (ATPase phospholipid transporting 8B3)
- ATP11C (ATPase phospholipid transporting 11C (ATP11C blood group))
- PLD2 (phospholipase D2)
- BDH1 (3-hydroxybutyrate dehydrogenase 1)
- ATP8A1 (ATPase phospholipid transporting 8A1)
- PLSCR4 (phospholipid scramblase 4)
- PLSCR1 (phospholipid scramblase 1)
- PLA2G6 (phospholipase A2 group VI)
- PLD4 (phospholipase D family member 4)
- PLA2G2F (phospholipase A2 group IIF)
- PLA2G4A (phospholipase A2 group IVA)
- PLA2G2D (phospholipase A2 group IID)
- PLA2G12B (phospholipase A2 group XIIB)
- PEMT (phosphatidylethanolamine N-methyltransferase)
- PLA2G4D (phospholipase A2 group IVD)
- PLA2G2E (phospholipase A2 group IIE)
- ATP11A (ATPase phospholipid transporting 11A)
- PLA2G15 (phospholipase A2 group XV)
- ABCB4 (ATP binding cassette subfamily B member 4)
- PNPLA6 (patatin like domain 6, lysophospholipase)
- ATP9A (ATPase phospholipid transporting 9A)
- ATP8B1 (ATPase phospholipid transporting 8B1)
- PLA2G4E (phospholipase A2 group IVE)
- ATP10D (ATPase phospholipid transporting 10D (putative))
- LPCAT3 (lysophosphatidylcholine acyltransferase 3)
- PLA2G5 (phospholipase A2 group V)
- ATP8A2 (ATPase phospholipid transporting 8A2)
- SGMS1 (sphingomyelin synthase 1)
- SCGB1A1 (secretoglobin family 1A member 1)
- LYPLA1 (lysophospholipase 1)
- PLA2G4B (phospholipase A2 group IVB)
- PLTP (phospholipid transfer protein)
- ATP11B (ATPase phospholipid transporting 11B (putative))
- ATP10B (ATPase phospholipid transporting 10B (putative))
- SGMS2 (sphingomyelin synthase 2)
- PITPNM2 (phosphatidylinositol transfer protein membrane associated 2)
